Organism: Homo sapiens
Source: Enrichr library lncHUB lncRNA Co-Expression
Set type: genes whose expression correlates most with the named gene across public RNA-seq samples
Resource: https://amp.pharm.mssm.edu/lnchub/

Genes (100):
- ACAP1 (ArfGAP with coiled-coil, ankyrin repeat and PH domains 1)
- ACSF3 (acyl-CoA synthetase family member 3)
- ADA (adenosine deaminase)
- APBB1IP (amyloid beta precursor protein binding family B member 1 interacting protein)
- ARHGAP15 (Rho GTPase activating protein 15)
- ARL5C (ARF like GTPase 5C)
- ARMH1 (armadillo like helical domain containing 1)
- ARPP21 (cAMP regulated phosphoprotein 21)
- ATP6AP1L (ATPase H+ transporting accessory protein 1 like (pseudogene))
- BCL11B (BCL11 transcription factor B)
- C12orf42 (chromosome 12 open reading frame 42)
- C17orf67 (chromosome 17 open reading frame 67)
- CARMIL2 (capping protein regulator and myosin 1 linker 2)
- CBFA2T3 (CBFA2/RUNX1 partner transcriptional co-repressor 3)
- CCR9 (C-C motif chemokine receptor 9)
- CD1A (CD1a molecule)
- CD1B (CD1b molecule)
- CD1C (CD1c molecule)
- CD1D (CD1d molecule)
- CD1E (CD1e molecule)
- CD2 (CD2 molecule)
- CD247 (CD247 molecule)
- CD3D (CD3 delta subunit of T-cell receptor complex)
- CD3E (CD3 epsilon subunit of T-cell receptor complex)
- CD3G (CD3 gamma subunit of T-cell receptor complex)
- CD7 (CD7 molecule)
- CD8A (CD8 subunit alpha)
- CD8B (CD8 subunit beta)
- CD96 (CD96 molecule)
- CDKN2D (cyclin dependent kinase inhibitor 2D)
- CEP128 (centrosomal protein 128)
- CERKL (CERK like autophagy regulator)
- CXorf65 (chromosome X open reading frame 65)
- DEF6 (DEF6 guanine nucleotide exchange factor)
- DNTT (DNA nucleotidylexotransferase)
- E2F2 (E2F transcription factor 2)
- ELOVL4 (ELOVL fatty acid elongase 4)
- FAM78A (family with sequence similarity 78 member A)
- GFI1 (growth factor independent 1 transcriptional repressor)
- GMFG (glia maturation factor gamma)
- GPSM3 (G protein signaling modulator 3)
- GRAP2 (GRB2 related adaptor protein 2)
- IGLL1 (immunoglobulin lambda like polypeptide 1)
- IKZF1 (IKAROS family zinc finger 1)
- LAIR1 (leukocyte associated immunoglobulin like receptor 1)
- LAT (linker for activation of T cells)
- LCK (LCK proto-oncogene, Src family tyrosine kinase)
- LEF1 (lymphoid enhancer binding factor 1)
- LTB (lymphotoxin beta)
- MCPH1 (microcephalin 1)
- MTRFR (mitochondrial translation release factor in rescue)
- MZB1 (marginal zone B and B1 cell specific protein)
- NAT14 (N-acetyltransferase 14 (putative))
- NEIL3 (nei like DNA glycosylase 3)
- NFATC3 (nuclear factor of activated T cells 3)
- OR10R2 (olfactory receptor family 10 subfamily R member 2)
- PITPNM2 (phosphatidylinositol transfer protein membrane associated 2)
- PPP2R3B (protein phosphatase 2 regulatory subunit B''beta)
- PRMT7 (protein arginine methyltransferase 7)
- PSMB11 (proteasome subunit beta 11)
- PTCRA (pre T cell antigen receptor alpha)
- PTPN7 (protein tyrosine phosphatase non-receptor type 7)
- PTPRCAP (protein tyrosine phosphatase receptor type C associated protein)
- PVRIG (PVR related immunoglobulin domain containing)
- RAC2 (Rac family small GTPase 2)
- RAG2 (recombination activating 2)
- RASAL3 (RAS protein activator like 3)
- RCSD1 (RCSD domain containing 1)
- RNASEH2B (ribonuclease H2 subunit B)
- S1PR4 (sphingosine-1-phosphate receptor 4)
- SASH3 (SAM and SH3 domain containing 3)
- SATB1 (SATB homeobox 1)
- SEC31B (SEC31 homolog B, COPII component)
- SEPTIN1 (septin 1)
- SEPTIN6 (septin 6)
- SH2D1A (SH2 domain containing 1A)
- SH2D7 (SH2 domain containing 7)
- SH3TC1 (SH3 domain and tetratricopeptide repeats 1)
- SIT1 (signaling threshold regulating transmembrane adaptor 1)
- SLAMF1 (signaling lymphocytic activation molecule family member 1)
- SMPD3 (sphingomyelin phosphodiesterase 3)
- SNX20 (sorting nexin 20)
- SPNS3 (SPNS lysolipid transporter 3, sphingosine-1-phosphate (putative))
- STMN1 (stathmin 1)
- TBATA (thymus, brain and testes associated)
- TBC1D10C (TBC1 domain family member 10C)
- TCF7 (transcription factor 7)
- TESPA1 (thymocyte expressed, positive selection associated 1)
- TFDP2 (transcription factor Dp-2)
- TMEM131L (transmembrane 131 like)
- TMEM275 (transmembrane protein 275)
- TMIGD2 (transmembrane and immunoglobulin domain containing 2)
- TRAF3IP3 (TRAF3 interacting protein 3)
- TRAT1 (T cell receptor associated transmembrane adaptor 1)
- TTC24 (tetratricopeptide repeat domain 24)
- TTC7A (tetratricopeptide repeat domain 7A)
- UBASH3A (ubiquitin associated and SH3 domain containing A)
- VAV1 (vav guanine nucleotide exchange factor 1)
- VPREB1 (V-set pre-B cell surrogate light chain 1)
- ZAP70 (zeta chain of T cell receptor associated protein kinase 70)

Gene list: CDK6-AS1
